DUSP9 (Homo sapiens): relations recorded in MSigDB transcription factor motif sets

DUSP9 has its expression controlled by JUN; MAZ; NHLH1; POU1F1; STAT5A; TCF3.